Organism: Homo sapiens
Source: Rat Genome Database Pathway Ontology annotations
Evidence codes: EXP inferred from experiment

Genes annotated directly: EXP from SMPDB (4):
- REN (renin)
- ACE (angiotensin I converting enzyme)
- AGTR1 (angiotensin II receptor type 1)
- AGT (angiotensinogen)

Pathway: captopril pharmacodynamics pathway
The pathway of captopril-target interaction and of the biochemical or physiological responses to drug. The drug is an ACE inhibitor used for the treatment of hypertension and also for other cardiovascular and kidney diseases. Genetic variations can cause differences in the response of the organism to the drug.
Identifier: PW:0002127
Parent terms: is a ACE inhibitor pharmacodynamics pathway; is a captopril drug pathway
